Organism: Homo sapiens
Source: miEAA, TransmiR Transcription factors precursor

microRNAs (8):
hsa-mir-5088, hsa-mir-4485, hsa-mir-6769a, hsa-mir-10396a, hsa-mir-6759, hsa-mir-6766, hsa-mir-7-3, hsa-mir-3648-2

microRNA set: SMARCC2
